# Cutis marmorata telangiectatica congenita

Organism: Homo sapiens
Source: Enrichr library Rare Diseases AutoRIF ARCHS4 Predictions
Set type: genes associated with a disease
Resource: https://amp.pharm.mssm.edu/geneshot/

Genes (200):
BCAR1 SMARCD1 ERF CHERP UPF1 POLR2A APP ANKRD52 FUBP3 CHD3 FLNA VARS1 KHSRP CARM1 YBX1 BLTP2 PRPF19 SLC4A2 LMNB1 TEAD1 MPRIP ACTN4 PHRF1 DCTN1 B4GALNT4
INTS1 KLC2 NCOR2 LSM14B ADGRL1 ARHGAP35 RAI1 PRKDC RPTOR AP2B1 PTK7 PKD1P1 MCM3AP SMG5 HNRNPU GALNT2 NCAPD2 UBQLN4 CCDC85C ATN1 MAZ ATRN SLC39A7 FBXL19 PIEZO1
LMNB2 TRRAP BAG6 HNRNPUL1 INPPL1 AKT1 HDGF CKAP5 SNRNP200 SENP3 EPHB4 NOP9 NDST1 GANAB CIT NLGN2 TNPO2 CNOT1 DVL3 CDC42BPB LARP1 PLXNA1 HIRA EIF3B HNRNPL
HCFC1 MKI67 CIC ANLN PTPA RAD23B DAB2IP BTBD2 IPO7 NACC2 CEP170B ATXN2L CANX MEGF8 TRIM28 E2F1 TRAF7 ACAP3 EP400 PIP5K1A LRRC59 GTF3C1 ATXN7L3 GNB1 HUWE1
UBFD1 MTSS2 GATAD2A GTF2IP4 NOMO1 FAM168A ACIN1 DAG1 LLGL1 PANK3 GNL1 SMPD4 GTF2I GBF1 RNF40 SCRIB NEURL4 DYNC1H1 STRN4 U2AF2 CHD4 HTT SREBF2 ABL1 KDM5C
SCAF1 PRPF8 SCRN1 PLCG1 SSRP1 TCF3 CLIP2 TPX2 PRR12 CDK16 USP5 MTCL2 PRRC2A HDLBP NFE2L1 PCNX3 ZC3H7B RP11-958N24.1 MTOR PTPRS PKM NACC1 NONO PRRC2B UBE3C
NUMA1 ILF3 EIF4H GCN1 SPTBN1 FAM168B UBR4 CLTC ASXL1 NUP205 MTA1 GPR107 CENPB FOXM1 EXOC7 ADGRB2 CTNNA1 SEC61A1 SKI MYBBP1A CDH24 SUPT6H EEF2 SBF1 ZBTB12
MAP4 DDB1 UBTF CCAR2 SEC16A PTBP1 PTMS AP3D1 SPTAN1 CAPRIN1 EIF4G1 FKBP10 PSMD3 SRCAP KIFC1 RANGAP1 UBA1 CAD ARHGAP21 NSD2 TAOK2 ZNF664 NELFB KPNB1 INCENP
